# DPRX human tf ARCHS4 coexpression

Organism: Homo sapiens
Source: Enrichr library ARCHS4 TFs Coexp
Set type: genes whose expression correlates most with the named gene across public RNA-seq samples
Resource: http://amp.pharm.mssm.edu/archs4

Genes (299):
ABCA17P, ABCC6P1, ABCF2, AC004386.4, AC004813.1, AC005682.6, AC008810.1, AC009022.1, AC009060.1, AC012512.1, AC016142.1, AC017081.1, AC017081.3, AC026248.1, AC073333.1, AC078899.3, AC104981.1, AC109486.1, AC133551.1, AC136612.1, ACTL8, ADAD1, AF111168.1, AKAP8, AL022067.1,
AL133335.1, AL135745.1, AL136097.1, ALG1L15P, AMD1, ARGFX, ARL4D, ARL8B, ATG3, ATG5, ATG9B, ATP1B3P1, ATP5PBP7, AURKC, B3GNT7, BAK1, BECN2, BRDT, BTN1A1, BZW1P2, C12orf43, C1DP2, C2CD3, CCDC116, CCDC178,
CCDC73, CCL15, CCNA1, CCNB1, CCNE1, CCNQ, CDC25A, CDIPT, CDR2, CFAP58, COX7B2, CPEB1, CTB-25J19.1, CXorf49, CXorf49B, DCP1A, DLEU7, DMRTB1, DNAJC15, DPPA2, DPPA3, DPPA3P2, DPPA5, DUSP18, DUXA,
DUXB, EFNA4, EID3, ELOBP2, ELOF1, EOLA2, ESS2, FAM151A, FAM162B, FBXO5, FKBP6, FKBPL, FMR1NB, FOXR1, FRAT2, FUT3, GATA6, GDF9, GEMIN8P4, GFOD1, GINS3, GIP, GPATCH3, GPATCH4, GTF2F2,
H1-7, HDGFL1, HHLA2, HIPK4, HNRNPCL1, HNRNPCL2, HNRNPCL3, HNRNPCL4, HSF2BP, HYLS1, IL17B, KHDC1, KHDC1L, KHDC1P1, KHDC3L, KLF17, LARP1B, LEUTX, LYAR, LYPD4, MAEL, MAGEA12, MAGEB3, MAJIN, MAPRE1,
MBD3L2, MBD3L3, MED6, MEIKIN, METTL21A, MFAP1, MFSD2A, MKRN4P, MLNR, MSRA, MT-ND1, MTATP6P1, MTCO1P42, MTND2P28, MTND4P35, NAA11, NAALADL2, NANOGNB, NFATC2IP, NIP7, NOC2LP2, NOL9, NPM1P38, NRBF2, NSA2,
NUBPL, NUFIP1, OOSP2, ORC6, OVOL2, PDCL3, PFDN1, PHF23, PHOSPHO1, PKD1L3, POLR1G, PPP1R8, PQBP1, PRAMEF1, PRAMEF11, PRAMEF12, PRAMEF14, PRAMEF15, PRAMEF17, PRAMEF18, PRAMEF19, PRAMEF20, PRAMEF22, PRAMEF25, PRAMEF26,
PRAMEF27, PRAMEF4, PRAMEF5, PRAMEF6, PRAMEF8, PRAMEF9, PRPF38A, PRSS58, PSORS1C2, PTGR3, RB1CC1, RBMY1A1, RBMY1J, RBP7, RFPL4A, RFPL4B, RHEBL1, RHOXF2, RHOXF2B, RNASE10, RNF11, RNF113A, RNF125, RNF216P1, RP11-1137G4.4,
RP11-1217F2.22, RP11-154D6.2, RP11-20I20.1, RP11-24B13.2, RP11-257K9.8, RP11-265D19.6, RP11-341D18.2, RP11-347H15.5, RP11-366M4.11, RP11-402P6.12, RP11-402P6.15, RP11-409C19.2, RP11-432M8.17, RP11-544M22.13, RP11-554D14.4, RP11-561N12.2, RP11-88I21.1, RP3-454G6.2, RP5-928E24.4, RPF1, RRM2, RSPH10B, RTP3, SALL4, SAP18,
SERTAD1, SERTAD3, SIAH1, SLC25A31, SLC35E4, SLC6A5, SNAI1P1, SNAPC2, SNU13, SOX15, SPATA2, SPDYC, SPMIP9, SSX2, SSX2B, SSX4, SSX4B, SSX6P, SYS1, TAF4B, TAFA3, TAS1R1, TBPL1, TCF24, TEX13D,
TEX19, TGS1, TIMM8A, TMEM92, TOPAZ1, TOR1B, TP53TG3D, TPRX1, TPRX2, TPTE, TRIM53AP, TRIM60, TRIM61, TRIM75, TRPC7, TSPYL6, UBE2C, UBE2G1, UQCC4, USP7, UTP3, VN2R19P, WDR45, YPEL2, YRDC,
YY1, ZIM3, ZNF280A, ZNF296, ZNF394, ZNF479, ZNF534, ZNF581, ZNF597, ZNF668, ZNF679, ZNF705D, ZNF705G, ZNF716, ZNF723, ZNF728, ZNF735, ZNF736P9Y, ZNF830, ZNF878, ZP4, ZSCAN4, ZSCAN5B, ZSCAN5C
